# RFXAP

Organism: Homo sapiens
Source: Harmonizome dataset NURSA Protein-Protein Interactions
Set type: interacting protein
Association: protein-protein associations by co-occurrence of proteins in complexes recovered using IP-MS
Measurement: protein complex by immuno-precipitation followed by mass spectrometry

regulatory factor X-associated protein. Major histocompatibility (MHC) class II molecules are transmembrane proteins that have a central role in development and control of the immune system. The protein encoded by this gene, along with regulatory factor X-associated ankyrin-containing protein and regulatory factor-5, forms a complex that binds to the X box motif of certain MHC class II gene promoters and activates their transcription. Once bound to the promoter, this complex associates with the non-DNA-binding factor MHC class II transactivator, which controls the cell type specificity and inducibility of MHC class II gene expression. Mutations in this gene have been linked to bare lymphocyte syndrome type II, complementation group D. Transcript variants utilizing different polyA signals have been found for this gene. [provided by RefSeq, Jul 2008] (NCBI Entrez Gene Database, 5994)

Genes (6):
- RFX5 (regulatory factor X5)
- RFX7 (regulatory factor X7)
- RFXANK (regulatory factor X associated ankyrin containing protein)
- NF1 (neurofibromin 1)
- CLPP (caseinolytic mitochondrial matrix peptidase proteolytic subunit)
- RABEP2 (rabaptin, RAB GTPase binding effector protein 2)

Link: http://www.ncbi.nlm.nih.gov/gene/5994
